# Ncoa3 (nuclear receptor coactivator 3)

Organism: Mus musculus
Source: RegNetwork

Targets (129):
- Abca1 (ATP-binding cassette, sub-family A member 1)
- Abcb4 (ATP-binding cassette, sub-family B member 4)
- Acadm (acyl-Coenzyme A dehydrogenase, medium chain)
- Adipoq (adiponectin, C1Q and collagen domain containing)
- Agt (angiotensinogen)
- Alas1 (aminolevulinic acid synthase 1)
- Ankrd1 (ankyrin repeat domain 1)
- Apoa1 (apolipoprotein A-I)
- AW146020
- Carm1 (coactivator-associated arginine methyltransferase 1)
- Ccn2 (cellular communication network factor 2)
- Ccnd3 (cyclin D3)
- Cd36 (CD36 molecule)
- Cdk19 (cyclin dependent kinase 19)
- Cdk8 (cyclin dependent kinase 8)
- Cebpa (CCAAT/enhancer binding protein alpha)
- Cebpb (CCAAT/enhancer binding protein beta)
- Cebpd (CCAAT/enhancer binding protein delta)
- Cers2 (ceramide synthase 2)
- Cpt1a (carnitine palmitoyltransferase 1a, liver)
- Cpt2 (carnitine palmitoyltransferase 2)
- Crebbp (CREB binding protein)
- Cyp1a1 (cytochrome P450, family 1, subfamily a, polypeptide 1)
- Cyp4a12a (cytochrome P450, family 4, subfamily a, polypeptide 12a)
- Cyp4a14 (cytochrome P450, family 4, subfamily a, polypeptide 14)
- Cyp4a31 (cytochrome P450, family 4, subfamily a, polypeptide 31)
- Cyp7a1 (cytochrome P450, family 7, subfamily a, polypeptide 1)
- Egr2 (early growth response 2)
- Ehmt2 (euchromatic histone lysine N-methyltransferase 2)
- Ep300 (E1A binding protein p300)
- Ercc8 (excision repaiross-complementing rodent repair deficiency, complementation group 8)
- Esrrb (estrogen related receptor, beta)
- Fabp1 (fatty acid binding protein 1, liver)
- Fabp4 (fatty acid binding protein 4, adipocyte)
- Fads1 (fatty acid desaturase 1)
- Fdft1 (farnesyl diphosphate farnesyl transferase 1)
- Fhl2 (four and a half LIM domains 2)
- G0s2 (G0/G1 switch gene 2)
- Glipr1 (GLI pathogenesis related 1)
- Grhl1 (grainyhead like transcription factor 1)
- Gtf2e1 (general transcription factor II E, polypeptide 1 (alpha subunit))
- Hdac3 (histone deacetylase 3)
- Hif1a (hypoxia inducible factor 1, alpha subunit)
- Hmgcr (3-hydroxy-3-methylglutaryl-Coenzyme A reductase)
- Hmgcs2 (3-hydroxy-3-methylglutaryl-Coenzyme A synthase 2)
- Hnf4g (hepatocyte nuclear factor 4, gamma)
- Ikbkg (inhibitor of kappaB kinase gamma)
- Klf4 (Kruppel-like transcription factor 4 (gut))
- Lep (leptin)
- Lgals3 (lectin, galactose binding, soluble 3)
- Lpl (lipoprotein lipase)
- Med1 (mediator complex subunit 1)
- Med10 (mediator complex subunit 10)
- Med11 (mediator complex subunit 11)
- Med12 (mediator complex subunit 12)
- Med13 (mediator complex subunit 13)
- Med13l (mediator complex subunit 13-like)
- Med14 (mediator complex subunit 14)
- Med15 (mediator complex subunit 15)
- Med16 (mediator complex subunit 16)
- Med17 (mediator complex subunit 17)
- Med18 (mediator complex subunit 18)
- Med19 (mediator complex subunit 19)
- Med21 (mediator complex subunit 21)
- Med23 (mediator complex subunit 23)
- Med25 (mediator complex subunit 25)
- Med26 (mediator complex subunit 26)
- Med27 (mediator complex subunit 27)
- Med30 (mediator complex subunit 30)
- Med31 (mediator complex subunit 31)
- Med4 (mediator complex subunit 4)
- Med7 (mediator complex subunit 7)
- Mef2c (myocyte enhancer factor 2C)
- Myod1 (myogenic differentiation 1)
- Ncoa1 (nuclear receptor coactivator 1)
- Ncoa3 (nuclear receptor coactivator 3)
- Ncoa6 (nuclear receptor coactivator 6)
- Nfya (nuclear transcription factor-Y alpha)
- Nfyc (nuclear transcription factor-Y gamma)
- Npas2 (neuronal PAS domain protein 2)
- Nr1i2 (nuclear receptor subfamily 1, group I, member 2)
- Nrip1 (nuclear receptor interacting protein 1)
- Pck1 (phosphoenolpyruvate carboxykinase 1, cytosolic)
- Per1 (period circadian clock 1)
- Pias1 (protein inhibitor of activated STAT 1)
- Plin1 (perilipin 1)
- Plin2 (perilipin 2)
- Polr3f (polymerase (RNA) III (DNA directed) polypeptide F)
- Pparg (peroxisome proliferator activated receptor gamma)
- Ppargc1a (peroxisome proliferative activated receptor, gamma, coactivator 1 alpha)
- Prdx5 (peroxiredoxin 5)
- Ptpn6 (protein tyrosine phosphatase, non-receptor type 6)
- Rnf19a (ring finger protein 19A)
- Rorb (RAR-related orphan receptor beta)
- Rxra (retinoid X receptor alpha)
- Sap18 (Sin3A-associated polypeptide 18)
- Setdb1 (SET domain, bifurcated 1)
- Sin3b (transcriptional regulator, SIN3B (yeast))
- Sirt1 (sirtuin 1)
- Sirt2 (sirtuin 2)
- Slc27a1 (solute carrier family 27 (fatty acid transporter), member 1)
- Smarcd3 (SWI/SNF related BAF chromatin remodeling complex subunit D3)
- Sp1 (trans-acting transcription factor 1)
- Srebf1 (sterol regulatory element binding transcription factor 1)
- Srebf2 (sterol regulatory element binding factor 2)
- Sufu (SUFU negative regulator of hedgehog signaling)
- Sult2a6 (sulfotransferase family 2A, dehydroepiandrosterone (DHEA)-preferring, member 6)
- Sult2a8 (sulfotransferase family 2A, dehydroepiandrosterone (DHEA)-preferring, member 8)
- Tbl1xr1 (Tbl1x/y related 1)
- Tbx4 (T-box 4)
- Tead3 (TEA domain family member 3)
- Tead4 (TEA domain family member 4)
- Tfcp2l1 (transcription factor CP2-like 1)
- Tgfb1 (transforming growth factor, beta 1)
- Tgs1 (trimethylguanosine synthase 1)
- Tia1 (cytotoxic granule-associated RNA binding protein 1)
- Tial1 (Tia1 cytotoxic granule-associated RNA binding protein-like 1)
- Tiam2 (T cell lymphoma invasion and metastasis 2)
- Tle6 (transducin-like enhancer of split 6)
- Tnf (tumor necrosis factor)
- Tnfrsf21 (tumor necrosis factor receptor superfamily, member 21)
- Trib3 (tribbles pseudokinase 3)
- Trps1 (transcriptional repressor GATA binding 1)
- Txnrd1 (thioredoxin reductase 1)
- Wnt1 (WNT family member 1)
- Wnt10b (WNT family member 10B)
- Wwtr1 (WW domain containing transcription regulator 1)
- Yap1 (yes-associated protein 1)
- Zfp219 (zinc finger protein 219)
